Organism: Rattus norvegicus
Source: Alliance of Genome Resources disease annotations
Evidence codes: IEA electronic annotation

Associated genes (2):
- Dph1 (diphthamide biosynthesis 1): implicated via orthology, IEA based on DPH1 (Hsa), Dph1 (Mmu)
- Ovca2 (OVCA2 serine hydrolase domain containing): implicated via orthology, IEA based on DPH1 (Hsa), Dph1 (Mmu)

Disease: diphthamide deficiency syndrome 1
A diphthamide deficiency syndrome that has material basis in homozygous or compound heterozygous mutation in the DPH1 gene on chromosome 17p13.3.
Identifier: DOID:0070477
Synonyms: DEDSSH1; developmental delay with short stature, dysmorphic facial features, and sparse hair 1; developmental delay with short stature, dysmorphic features, and sparse hair; DPH1-RELATED CONDITION; DPH1 syndrome; Loucks-Innes syndrome
Parent terms: is a diphthamide deficiency syndrome; is a syndrome; is a Growth Disorders; is a Psychomotor Disorders; is a Craniofacial Abnormalities
